Organism: Mus musculus
Source: miEAA, miRTarBase mature

microRNAs (15):
mmu-miR-17-5p, mmu-miR-362-5p, mmu-miR-466d-5p, mmu-miR-466h-5p, mmu-miR-466i-5p, mmu-miR-466j, mmu-miR-466k, mmu-miR-466l-5p, mmu-miR-466m-5p, mmu-miR-466n-5p, mmu-miR-669m-5p, mmu-miR-692, mmu-miR-694, mmu-miR-764-5p, mmu-miR-9-5p

microRNA set: Elovl6
